Compound: furosemide
Species: Homo sapiens
Database: DrugCentral

Targets (16):
- ATP1A1 (ATPase Na+/K+ transporting subunit alpha 1): transporter
- CA5B (carbonic anhydrase 5B): pKi 6.49; enzyme
- SLC12A1 (solute carrier family 12 member 1): inhibitor; mechanism of action; pIC50 6.2; transporter
- CA14 (carbonic anhydrase 14): pKi 7.28; enzyme
- SLC12A2 (solute carrier family 12 member 2): inhibitor; pIC50 5.13; transporter
- CA12 (carbonic anhydrase 12): pKi 6.58; enzyme
- CISD1 (CDGSH iron sulfur domain 1): pKi 5.64; unclassified
- CA9 (carbonic anhydrase 9): pKi 6.38; enzyme
- CA6 (carbonic anhydrase 6): pKi 6.61; enzyme
- CA7 (carbonic anhydrase 7): pKi 6.29; enzyme
- CA4 (carbonic anhydrase 4): pKi 6.25; enzyme
- GPR35 (G protein-coupled receptor 35): pKi 5.49; gpcr
- CA2 (carbonic anhydrase 2): pKi 7.19; enzyme
- HSD11B1 (hydroxysteroid 11-beta dehydrogenase 1): pIC50 5.42; enzyme
- CA5A (carbonic anhydrase 5A): pKi 6.3; enzyme
- CA1 (carbonic anhydrase 1): pKi 7.21; enzyme
